Orc2 (Origin recognition complex subunit 2)
Drosophila melanogaster, TransmiR v3, ChIP-seq

Level 1: binding at a predicted promoter (165):
dme-mir-3644, dme-mir-4980, dme-mir-3643, dme-mir-1012, dme-mir-283, dme-mir-2282, dme-mir-1006, dme-mir-9b, dme-mir-277, dme-mir-305, dme-mir-1005, dme-mir-iab-4, dme-mir-9380, dme-mir-4962, dme-mir-281-2, dme-mir-2497, dme-mir-929, dme-mir-276a, dme-mir-34, dme-mir-4981, dme-mir-11, dme-mir-12, dme-mir-980, dme-mir-4983, dme-mir-375,
dme-mir-2492, dme-mir-2495, dme-mir-100, dme-mir-92b, dme-mir-9388, dme-mir-4954, dme-mir-2493, dme-mir-9372, dme-mir-2a-1, dme-mir-996, dme-mir-279, dme-mir-970, dme-mir-303, dme-mir-4977, dme-mir-4910, dme-mir-9384, dme-mir-9379, dme-mir-1003, dme-mir-9382, dme-mir-4918, dme-mir-2501, dme-mir-4956, dme-mir-4953, dme-mir-2494, dme-mir-4912,
dme-mir-956, dme-mir-1013, dme-mir-4917, dme-mir-4975, dme-mir-4960, dme-mir-4974, dme-mir-4946, dme-mir-14, dme-mir-986, dme-mir-4913, dme-mir-8, dme-mir-282, dme-mir-4914, dme-mir-987, dme-mir-966, dme-mir-31a, dme-mir-306, dme-mir-1009, dme-mir-11182, dme-mir-125, dme-mir-9377, dme-mir-4943, dme-mir-9373, dme-mir-10, dme-mir-994,
dme-mir-33, dme-mir-304, dme-mir-1007, dme-mir-1015, dme-mir-9374, dme-mir-315, dme-mir-2283, dme-mir-9370, dme-mir-281-1, dme-mir-998, dme-mir-988, dme-mir-3645, dme-mir-4969, dme-mir-2498, dme-mir-4967, dme-mir-999, dme-mir-184, dme-bantam, dme-mir-992, dme-mir-4915, dme-mir-4968, dme-mir-252, dme-mir-13b-2, dme-mir-318, dme-mir-4987,
dme-mir-4909, dme-mir-4911, dme-mir-2489, dme-mir-1010, dme-mir-1001, dme-mir-2281, dme-mir-4955, dme-mir-263a, dme-mir-10404, dme-mir-4952, dme-mir-2279, dme-mir-3642, dme-mir-991, dme-mir-92a, dme-mir-4942, dme-mir-982, dme-mir-9371, dme-mir-2496, dme-mir-9378, dme-mir-312, dme-mir-193, dme-mir-9c, dme-mir-967, dme-mir-308, dme-mir-997,
dme-mir-313, dme-mir-317, dme-mir-79, dme-let-7, dme-mir-4964, dme-mir-4972, dme-mir-4948, dme-mir-2a-2, dme-mir-4957, dme-mir-2500, dme-mir-2b-1, dme-mir-4984, dme-mir-4919, dme-mir-190, dme-mir-307a, dme-mir-965, dme-mir-1016, dme-mir-4961, dme-mir-4958, dme-mir-3641, dme-mir-4965, dme-mir-4971, dme-mir-4978, dme-mir-1008, dme-mir-iab-8,
dme-mir-310, dme-mir-2535b, dme-mir-4985, dme-mir-2491, dme-mir-275, dme-mir-2b-2, dme-mir-4970, dme-mir-4944, dme-mir-311, dme-mir-7, dme-mir-995, dme-mir-4940, dme-mir-4949, dme-mir-278, dme-mir-4951
